Organism: Homo sapiens
Source: Alliance of Genome Resources disease annotations
Evidence codes: IAGP association of genotype and phenotype; IEA electronic annotation

Associated genes (2):
- HNRNPF (heterogeneous nuclear ribonucleoprotein F): implicated via orthology, IEA based on Hnrnpf (Mmu)
- SLC5A2 (solute carrier family 5 member 2): implicated, IAGP PMID:12436245; IAGP PMID:14614622

Further genes annotated to more specific terms (1):
- SLC16A12 (solute carrier family 16 member 12)

Disease: renal glycosuria
A renal tubular transport disease characterized by decreased renal tubular resorption of glucose from the urine in the absence of hyperglycemia and other signs of tubular dysfunction.
Identifier: DOID:9432
Synonyms: GLYS; GLYS1; renal diabetes; renal glucosuria
Parent terms: is a renal tubular transport disease; is a Glycosuria
Child terms with annotated genes: cataract 47 (1); familial renal glucosuria (1)
